# conductive hearing impairment

Organism: Mus musculus
Source: Mouse Genome Informatics, Mammalian Phenotype annotations of single-gene genotypes

reduction in the ability to hear due to lesions in the external auditory canal or middle ear

Genes whose perturbation gives this phenotype (2):
- Chd7 (chromodomain helicase DNA binding protein 7): Chd7<Gt(S20-7E1)Sor>/Chd7<+> PMID:21875659
- Dnajc5 (DnaJ heat shock protein family (Hsp40) member C5): Dnajc5<tm1Sud>/Dnajc5<tm1Sud> PMID:16477021

Further genes annotated to more specific terms (17):
Naglu, Emx2, Eya1, Six1, Rpl38, Ednra, Pou4f3, Nog, Pou3f4, Enpp1, Sall4, Scube3, Sall1, Dlx1, Tgif1, Tmem43, Tfap2a

Identifier: MP:0006326
Parent terms: is a impaired hearing
Child terms with annotated genes: conductive hearing loss (17)
